# KCNJ13

Organism: Homo sapiens
Source: Harmonizome dataset Pathway Commons Protein-Protein Interactions
Set type: interacting protein
Association: protein-protein associations from low-throughput or high-throughput protein-protein interaction data
Measurement: association by data aggregation

potassium channel, inwardly rectifying subfamily J, member 13. This gene encodes a member of the inwardly rectifying potassium channel family of proteins. Members of this family form ion channel pores that allow potassium ions to pass into a cell. The encoded protein belongs to a subfamily of low signal channel conductance proteins that have a low dependence on potassium concentration. Mutations in this gene are associated with snowflake vitreoretinal degeneration. Alternate splicing results in multiple transcript variants.[provided by RefSeq, Feb 2010] (NCBI Entrez Gene Database, 3769)

Genes (2):
- PRKACA (protein kinase cAMP-activated catalytic subunit alpha)
- PRKCA (protein kinase C alpha)

Link: http://www.ncbi.nlm.nih.gov/gene/3769
